Organism: Homo sapiens
Source: Harmonizome dataset GeneRIF Biological Term Annotations
Set type: biological term
Association: gene-biological term associations from literature-supported statements describing functions of genes
Measurement: association by literature curation

Genes (18):
ADORA2B, B4GALNT1, CX3CR1, CYBB, HTR1A, IGF1, IL1B, IL6, ITSN2, KCNQ2, KCNQ3, MMP13, NOX4, PTGER3, SAT2, SEMA4D, SLC26A1, TGFB1

Set: messengers
